Organism: Sus scrofa
Source: Gene Ontology annotations
Aspect: biological process
Evidence codes: IEA electronic annotation; ISS sequence or structural similarity

Genes annotated directly (1):
- TYRO3 (TYRO3 protein tyrosine kinase): involved in, ISS

Genes annotated directly: involved in, IEA (7):
- FURIN (furin, paired basic amino acid cleaving enzyme)
- STXBP3 (syntaxin binding protein 3)
- ABCA12 (ATP binding cassette subfamily A member 12)
- PCSK6 (proprotein convertase subtilisin/kexin type 6)
- STXBP2 (syntaxin binding protein 2)
- STXBP1 (syntaxin binding protein 1)
- CKLF (chemokine like factor)

Further genes annotated to more specific terms (192):
WLS, BEST1, GJA1, RIMS1, KCNQ1, APOLD1, F1SP87, SNX19, RAB11B, STX17, SYT7, INHBA, A0A8W4FLU3, CDK16, FSHB, NKD2, SNAPIN, UNC13A, MAFA, RAB27B, ADCYAP1, TMEM167A, SYTL4, RAB3B, EDNRB,
EXOC6, NOS2, ABCA1, EXOC6B, DOC2A, SYT4, FCER1A, SYN1, RPH3A, SV2A, RAB8B, TRAPPC11, SYN2, A0A8D0NJI6, PPP3CB, RIMS3, GPR15LG, RAB25, EXOC7, SYT1, PRRT2, SYK, SCAMP2, SVBP, CCL3L1,
RIMS4, STX4, STX11, PORCN, ADAM8, VIP, CHGA, CRHBP, RAB1A, TPH1, MON1A, NFKBIZ, MIA2, SYTL3, SYTL2, EDN1, EXOC1, TSPAN18, LEP, ZP4, KCNK1, HNF1A, EXOC3L4, RAB11FIP5, CADPS2,
NIBAN2, LIN7B, RAB3A, RAB8A, EXOC3L1, SNAP29, SLC18A2, LIN7C, LOC100519023, EXOC5, STX1A, ADAM17, CPLX3, FOXD1, GSDMD, TMEM167B, NAPA, SYN3, EFR3A, LIN7A, KIT, SYTL1, TANGO2, EXOC8, VAMP7,
SCAMP4, SDF4, SYCN, RAB11A, SCN11A, WNK4, TNFAIP2, HNF1B, SCAMP5, EXOC3, RAB40C, TMEM79, EXOC3L2, PDZD11, CPLX4, PLEK, RAB13, FSHR, SYT9, STXBP5, RAB44, CHGB, MYH9, SYNGR2, SYNGR3,
MIA3, CCR1, SEL1L, RAB11FIP1, FGF10, GRP, MTTP, NAGPA, RAB10, SLC30A8, FGG, UNC13C, ERP29, SYT13, SYT8, RCN3, RAB3D, CLNK, TANGO6, RAB26, PTPRN, SYT5, SCAMP3, STX2, SLC44A4,
SYT2, DOC2B, FCER1G, RAB11FIP2, SYNGR1, EXOC4, TVP23A, RAB40B, A0A286ZMY0, CORO1A, PRICKLE1, CRLF1, WASHC1, SNCA, DOC2G, RAB12, VAMP8, RIMS2, CPLX1, WASHC3, FAM3B, RAB15, RAB27A, SYTL5, SYNGR4,
CPLX2, POMC, SNAP23, OTOF, STXBP5L, CAVIN1, GPLD1, GNAQ, SNAP25, EXOC2, PTPRN2, FGF7, PRF1, COPS5, CADPS, TMED10, PRSS12

GO term: secretion by cell
The controlled release of a substance by a cell.
Identifier: GO:0032940
Synonyms: cellular secretion
Parent terms: is a secretion; is a export from cell
Child terms with annotated genes: exocytosis (138); protein secretion (44); glutamate secretion (3); signal release (79); secretion by lung epithelial cell involved in lung growth (2); extracellular matrix constituent secretion (1)
